Organism: Danio rerio
Source: Gene Ontology annotations
Aspect: molecular function
Evidence codes: ISS sequence or structural similarity

Genes annotated directly (2):
- aplnra (apelin receptor a): enables, ISS
- aplnrb (apelin receptor b): enables, ISS

GO term: mechanoreceptor activity
Combining with a mechanical force and transmitting the signal from one side of the membrane to the other to initiate a change in cell activity or state as part of signal transduction.
Identifier: GO:0140897
Parent terms: is a transmembrane signaling receptor activity
